microRNA set: CERS2
Species: Homo sapiens
Database: miEAA, NPInter mature

microRNAs (14):
- hsa-miR-1224-3p
- hsa-miR-124-3p
- hsa-miR-1271-5p
- hsa-miR-182-3p
- hsa-miR-192-3p
- hsa-miR-212-3p
- hsa-miR-215-5p
- hsa-miR-338-3p
- hsa-miR-379-3p
- hsa-miR-423-5p
- hsa-miR-625-3p
- hsa-miR-7-2-3p
- hsa-miR-9-3p
- hsa-miR-96-3p
